Extracellular material: chitinase
Caenorhabditis elegans, WormCat

Genes (38):
chil-1 chil-10 chil-11 chil-12 chil-13 chil-14 chil-15 chil-16 chil-17 chil-18 chil-19 chil-2 chil-20 chil-21 chil-22 chil-23 chil-24 chil-25 chil-26 chil-27 chil-3 chil-4 chil-5 chil-6 chil-7
chil-8 chil-9 cht-1 cht-2 cht-3 cht-5 cht-6 lmd-4 lmd-5 R09D1.14 R10D12.15 T19H5.6 T26F2.1
